Gene list: Bilirubin levels
Species: Homo sapiens
Database: Harmonizome dataset GWAS Catalog SNP-Phenotype Associations
Description: A bilirubin measurement is a quantification of bilirubin typically measured in serum. (Experimental Factor Ontology, EFO_0004570)
Link: https://www.ebi.ac.uk/gwas/search?query=Bilirubin levels
Set type: phenotype
Association: gene-phenotype associations by manual GWAS curation
Measurement: genetic association by data aggregation from genome-wide association and other genetic association studies

Genes (15):
MROH2A DGKD SLCO1B3 PLA2R1 SLCO1B1 DCHS2 TKTL1 USP40 SLC67A1 TDRP ORMDL1 ERCC4 ADGRL2 KLHL1 ARHGEF7
